Organism: Xenopus laevis
Source: Gene Ontology annotations
Aspect: molecular function
Evidence codes: IEA electronic annotation

Genes annotated directly (2):
- top3a.L: enables, IEA
- top3b.L: enables, IEA

Further genes annotated to more specific terms (6):
- top1.L
- top1.2.S
- top2b.S
- top2a.L
- spo11.S (SPO11 initiator of meiotic double strand breaks S homeolog)
- top2b.L

GO term: DNA topoisomerase activity
Catalysis of the transient cleavage and passage of individual DNA strands or double helices through one another, resulting a topological transformation in double-stranded DNA.
Identifier: GO:0003916
Parent terms: is a nucleic acid conformation isomerase activity; is a catalytic activity, acting on DNA
Child terms with annotated genes: DNA topoisomerase type I (single strand cut, ATP-independent) activity (4); DNA topoisomerase type II (double strand cut, ATP-hydrolyzing) activity (4)
